Organism: Homo sapiens
Source: Harmonizome dataset GeneRIF Biological Term Annotations
Set type: biological term
Association: gene-biological term associations from literature-supported statements describing functions of genes
Measurement: association by literature curation

Genes (11):
SREBF1, PTPRVP, ABCC8, C1QTNF3, LPL, VEGFA, SLCO1B1, HBA1, KISS1, KCNJ11, MIF

Gene list: hypoglycemic
